Cone monochromatism
Homo sapiens, DisGeNET, all sources

UMLS: C0339537
Class: Disease or Syndrome

Score 0.3 or more (2):
- OPN1LW (opsin 1, long wave sensitive)
- OPN1MW (opsin 1, medium wave sensitive)

Score 0.1 to 0.3 (7):
CNGA3, GNAT2, CNGB3, PDE6C, PDE6H, RPGR, ATF6

Score below 0.1, mostly text-mined (7):
ERG GNAQ HTC2 LIFR NR2E3 PNPLA6 PTENP1
